mitochondrial pyruvate carrier complex
Bos taurus, Gene Ontology annotations

An inner mitochondrial protein carrier capable of transporting pyruvate into the mitochondrion.

Identifier: GO:7770001
Parent terms: is a inner mitochondrial membrane protein complex; is a transmembrane transporter complex
Aspect: cellular component
Evidence codes: IEA electronic annotation

Genes annotated directly (1):
- MPC2 (mitochondrial pyruvate carrier 2): part of, IEA
